Organism: Homo sapiens
Source: miEAA, miRTarBase mature

microRNAs (1):
hsa-miR-7-5p

microRNA set: PRDM8
